hsa-miR-617
Homo sapiens, Harmonizome dataset TargetScan Predicted Conserved microRNA Targets

microRNA 617. microRNAs (miRNAs) are short (20-24 nt) non-coding RNAs that are involved in post-transcriptional regulation of gene expression in multicellular organisms by affecting both the stability and translation of mRNAs. miRNAs are transcribed by RNA polymerase II as part of capped and polyadenylated primary transcripts (pri-miRNAs) that can be either protein-coding or non-coding. The primary transcript is cleaved by the Drosha ribonuclease III enzyme to produce an approximately 70-nt stem-loop precursor miRNA (pre-miRNA), which is further cleaved by the cytoplasmic Dicer ribonuclease to generate the mature miRNA and antisense miRNA star (miRNA*) products. The mature miRNA is incorporated into a RNA-induced silencing complex (RISC), which recognizes target mRNAs through imperfect base pairing with the miRNA and most commonly results in translational inhibition or destabilization of the target mRNA. The RefSeq represents the predicted microRNA stem-loop. [provided by RefSeq, Sep 2009] (NCBI Entrez Gene Database, 693202)

Link: http://www.targetscan.org/cgi-bin/targetscan/vert_70/targetscan.cgi?mirg=hsa-miR-617
Set type: microRNA
Association: target gene-microRNA associations predicted using conserved miRNA seed sequences
Measurement: association by computational motif search

Genes (150):
- PPA1 (inorganic pyrophosphatase 1)
- RFXAP (regulatory factor X associated protein)
- PDGFRL (platelet derived growth factor receptor like)
- CORO2A (coronin 2A)
- TASL (TLR adaptor interacting with endolysosomal SLC15A4)
- NDST3 (N-deacetylase and N-sulfotransferase 3)
- MEX3C (mex-3 RNA binding family member C)
- DDHD2 (DDHD domain containing 2)
- PRRG3 (proline rich and Gla domain 3)
- ZFX (zinc finger protein X-linked)
- GABRP (gamma-aminobutyric acid type A receptor subunit pi)
- MAP2K4 (mitogen-activated protein kinase kinase 4)
- ZNF106 (zinc finger protein 106)
- PAX9 (paired box 9)
- CD200 (CD200 molecule)
- MFSD6 (major facilitator superfamily domain containing 6)
- PRDM6 (PR/SET domain 6)
- IRAK1 (interleukin 1 receptor associated kinase 1)
- CDC42EP3 (CDC42 effector protein 3)
- KCTD20 (potassium channel tetramerization domain containing 20)
- TOGARAM1 (TOG array regulator of axonemal microtubules 1)
- IDO2 (indoleamine 2,3-dioxygenase 2)
- RNFT2 (ring finger protein, transmembrane 2)
- JPH1 (junctophilin 1)
- CELF2 (CUGBP Elav-like family member 2)
- DDX27 (DEAD-box helicase 27)
- AMER2 (APC membrane recruitment protein 2)
- SORBS1 (sorbin and SH3 domain containing 1)
- STX11 (syntaxin 11)
- BLTP3B (bridge-like lipid transfer protein family member 3B)
- KLHL6 (kelch like family member 6)
- RNF125 (ring finger protein 125)
- CCL5 (C-C motif chemokine ligand 5)
- AKAP5 (A-kinase anchoring protein 5)
- RCC2 (regulator of chromosome condensation 2)
- CMTM4 (CKLF like MARVEL transmembrane domain containing 4)
- UBE2D3 (ubiquitin conjugating enzyme E2 D3)
- RECQL5 (RecQ like helicase 5)
- JTB (jumping translocation breakpoint)
- SPICE1 (spindle and centriole associated protein 1)
- RTN3 (reticulon 3)
- EPN2 (epsin 2)
- TMTC2 (transmembrane O-mannosyltransferase targeting cadherins 2)
- HOXC4 (homeobox C4)
- IPO9 (importin 9)
- GSG1 (germ cell associated 1)
- ZBTB5 (zinc finger and BTB domain containing 5)
- STXBP1 (syntaxin binding protein 1)
- ADPRS (ADP-ribosylserine hydrolase)
- SLN (sarcolipin)
- SRF (serum response factor)
- HDX (highly divergent homeobox)
- TPM4 (tropomyosin 4)
- CHL1 (cell adhesion molecule L1 like)
- PRKCE (protein kinase C epsilon)
- ZC3H6 (zinc finger CCCH-type containing 6)
- PDGFRA (platelet derived growth factor receptor alpha)
- MYRF (myelin regulatory factor)
- FAM107A (family with sequence similarity 107 member A)
- TMLHE (trimethyllysine hydroxylase, epsilon)
- TENT4B (terminal nucleotidyltransferase 4B)
- CD28 (CD28 molecule)
- CSRNP3 (cysteine and serine rich nuclear protein 3)
- SPATS2 (spermatogenesis associated serine rich 2)
- VDR (vitamin D receptor)
- PDZD2 (PDZ domain containing 2)
- PAPOLA (poly(A) polymerase alpha)
- CCDC71L (coiled-coil domain containing 71 like)
- KCTD15 (potassium channel tetramerization domain containing 15)
- GRID1 (glutamate ionotropic receptor delta type subunit 1)
- DZIP1 (DAZ interacting zinc finger protein 1)
- SOBP (sine oculis binding protein homolog)
- ITCH (itchy E3 ubiquitin protein ligase)
- ZNF664 (zinc finger protein 664)
- PCTP (phosphatidylcholine transfer protein)
- COL4A4 (collagen type IV alpha 4 chain)
- TCAF1 (TRPM8 channel associated factor 1)
- AFF2 (ALF transcription elongation factor 2)
- ABCD2 (ATP binding cassette subfamily D member 2)
- HSBP1 (heat shock factor binding protein 1)
- SRL (sarcalumenin)
- MGST2 (microsomal glutathione S-transferase 2)
- EML2-AS1 (EML2 antisense RNA 1)
- RABEP1 (rabaptin, RAB GTPase binding effector protein 1)
- SNPH (syntaphilin)
- UNC5D (unc-5 netrin receptor D)
- GAB1 (GRB2 associated binding protein 1)
- SAMD4B (sterile alpha motif domain containing 4B)
- VGLL4 (vestigial like family member 4)
- EIF4E3 (eukaryotic translation initiation factor 4E family member 3)
- MYO5A (myosin VA)
- LPGAT1 (lysophosphatidylglycerol acyltransferase 1)
- ARHGEF33 (Rho guanine nucleotide exchange factor 33)
- CEP44 (centrosomal protein 44)
- FBXL16 (F-box and leucine rich repeat protein 16)
- ABCG4 (ATP binding cassette subfamily G member 4)
- SDR42E1 (short chain dehydrogenase/reductase family 42E, member 1)
- PIK3R1 (phosphoinositide-3-kinase regulatory subunit 1)
- MR1 (major histocompatibility complex, class I-related)
- NEUROG2 (neurogenin 2)
- USP9X (ubiquitin specific peptidase 9 X-linked)
- RETREG2 (reticulophagy regulator family member 2)
- STXBP5L (syntaxin binding protein 5L)
- SCRT1 (scratch family transcriptional repressor 1)
- CDS2 (CDP-diacylglycerol synthase 2)
- HES5 (hes family bHLH transcription factor 5)
- CALD1 (caldesmon 1)
- HDAC9 (histone deacetylase 9)
- DCUN1D5 (defective in cullin neddylation 1 domain containing 5)
- ARX (aristaless related homeobox)
- OCLN (occludin)
- ALG10B (ALG10 alpha-1,2-glucosyltransferase B)
- DIP2C (DIP2 acetate--CoA ligase C (putative))
- DIO2 (iodothyronine deiodinase 2)
- TXNRD1 (thioredoxin reductase 1)
- FOXO4 (forkhead box O4)
- RBM22 (RNA binding motif protein 22)
- FOXP2 (forkhead box P2)
- CBFA2T2 (CBFA2/RUNX1 partner transcriptional co-repressor 2)
- SORCS2 (sortilin related VPS10 domain containing receptor 2)
- MYO10 (myosin X)
- SMAD3 (SMAD family member 3)
- C10orf55 (chromosome 10 putative open reading frame 55)
- MEX3A (mex-3 RNA binding family member A)
- GLIPR2 (GLI pathogenesis related 2)
- PLCXD3 (phosphatidylinositol specific phospholipase C X domain containing 3)
- USP31 (ubiquitin specific peptidase 31)
- TMEM26 (transmembrane protein 26)
- PDK3 (pyruvate dehydrogenase kinase 3)
- STAMBP (STAM binding protein)
- RUNX1T1 (RUNX1 partner transcriptional co-repressor 1)
- KLF12 (KLF transcription factor 12)
- CXCR5 (C-X-C motif chemokine receptor 5)
- CACNA1C (calcium voltage-gated channel subunit alpha1 C)
- ARRB1 (arrestin beta 1)
- VPS53 (VPS53 subunit of GARP complex)
- NBEAL2 (neurobeachin like 2)
- ATG13 (autophagy related 13)
- MYOCD (myocardin)
- LIMCH1 (LIM and calponin homology domains 1)
- TEAD1 (TEA domain transcription factor 1)
- NOTCH2NLA (notch 2 N-terminal like A)
- CBX7 (chromobox 7)
- VAX1 (ventral anterior homeobox 1)
- KLF3 (KLF transcription factor 3)
- KCMF1 (potassium channel modulatory factor 1)
- IL17RD (interleukin 17 receptor D)
- SAMD4A (sterile alpha motif domain containing 4A)
- RNF169 (ring finger protein 169)
- HIF1AN (hypoxia inducible factor 1 subunit alpha inhibitor)
